Set: hsa-miR-611
Species: Homo sapiens
Database: Harmonizome dataset TargetScan Predicted Conserved microRNA Targets
Description: microRNA 611. microRNAs (miRNAs) are short (20-24 nt) non-coding RNAs that are involved in post-transcriptional regulation of gene expression in multicellular organisms by affecting both the stability and translation of mRNAs. miRNAs are transcribed by RNA polymerase II as part of capped and polyadenylated primary transcripts (pri-miRNAs) that can be either protein-coding or non-coding. The primary transcript is cleaved by the Drosha ribonuclease III enzyme to produce an approximately 70-nt stem-loop precursor miRNA (pre-miRNA), which is further cleaved by the cytoplasmic Dicer ribonuclease to generate the mature miRNA and antisense miRNA star (miRNA*) products. The mature miRNA is incorporated into a RNA-induced silencing complex (RISC), which recognizes target mRNAs through imperfect base pairing with the miRNA and most commonly results in translational inhibition or destabilization of the target mRNA. The RefSeq represents the predicted microRNA stem-loop. [provided by RefSeq, Sep 2009] (NCBI Entrez Gene Database, 693196)
Link: http://www.targetscan.org/cgi-bin/targetscan/vert_70/targetscan.cgi?mirg=hsa-miR-611
Set type: microRNA
Association: target gene-microRNA associations predicted using conserved miRNA seed sequences
Measurement: association by computational motif search

Genes (10):
MEF2D SEMA6C TMEM119 QTMAN RIMBP2 PPARGC1B TRAF3 SYN1 EIF4G1 NFIX
